# cellular response to oxidised low-density lipoprotein particle stimulus

Organism: Rattus norvegicus
Source: Gene Ontology annotations
Aspect: biological process
Evidence codes: IEA electronic annotation; ISO sequence orthology

Any process that results in a change in state or activity of a cell (in terms of movement, secretion, enzyme production, gene expression, etc.) as a result of an oxidized lipoprotein particle stimulus.

Genes annotated directly (1):
- Smpd3 (sphingomyelin phosphodiesterase 3): acts upstream of or within, ISO

Genes annotated directly: involved in, IEA; ISO (4):
- Adtrp (androgen-dependent TFPI-regulating protein)
- Myd88 (MYD88, innate immune signal transduction adaptor)
- Tlr6 (toll-like receptor 6)
- Trem2 (triggering receptor expressed on myeloid cells 2)

Genes annotated directly: involved in, ISO (10):
Akt1, Cd36, Cd36l1, Cd68, LOC134486712, Mia3, Mir146a, Mir20a, Ticam1, Tlr4

Identifier: GO:0140052
Synonyms: cellular response to ox-LDL particle stimulus; cellular response to oxidised LDL particle stimulus; cellular response to oxidized LDL particle stimulus; cellular response to oxidized low-density lipoprotein particle stimulus; cellular response to oxLDL particle stimulus
Parent terms: is a cellular response to low-density lipoprotein particle stimulus
